Disease: cerebellar atrophy, visual impairment, and psychomotor retardation
Species: Homo sapiens
Database: Alliance of Genome Resources disease annotations
Description: A syndrome that is characterized by cerebellar atrophy, visual impairment and psychomotor retardation and that has material basis in homozygous mutation in the EMC1 gene on chromosome 1p36.
Identifier: DOID:0081276
Synonyms: CAVIPMR; EMC1-RELATED CONDITION; EMC1-RELATED DISORDER
Parent terms: is a autosomal recessive disease; is a syndrome; is a Vision Disorders; is a Psychomotor Disorders; is a primary cerebellar degeneration
Evidence codes: IAGP association of genotype and phenotype; IEA electronic annotation

Associated genes (1):
- EMC1 (ER membrane protein complex subunit 1): implicated via orthology, IEA based on EMC1 (Dme) | implicated, IAGP
